Organism: Arabidopsis thaliana
Source: Gene Ontology annotations
Aspect: biological process
Evidence codes: IBA biological aspect of ancestor; IDA direct assay; IMP mutant phenotype; ISS sequence or structural similarity

Genes annotated directly (6):
- AOX2: acts upstream of or within, ISS PMID:11434463 | involved in, IBA
- D2HGDH (FAD-linked oxidases family protein): acts upstream of or within, IMP PMID:34741366
- ETFQO (electron-transfer flavoprotein:ubiquinone oxidoreductase): acts upstream of or within, IMP PMID:34741366
- IVD (isovaleryl-CoA-dehydrogenase): acts upstream of or within, IMP PMID:34741366
- PNP-A (plant natriuretic peptide A): acts upstream of or within, IDA PMID:21550130
- SMP2 (Pre-mRNA splicing Prp18-interacting factor): acts upstream of or within, IMP PMID:35222493

Genes annotated directly: involved in, IBA (5):
- AOX1A
- AOX1B
- AOX1C
- AOX1D
- IM

GO term: alternative respiration
Alternative respiration pathway consumes oxygen, oxidizes NADH to NAD+ and generates water. During electron flow, proton motive force is diminished resulting in fewer molecules of ATP compared to cytochrome pathway. The pathway is found in plants, algae and some protozoa.
Identifier: GO:0010230
Parent terms: is a aerobic respiration
